Organism: Homo sapiens
Source: Probes & Drugs

Targets (15):
- MEN1 (menin 1): biochemical pActivity 4.62
- KMT2A (lysine methyltransferase 2A): biochemical pActivity 4.62
- SAE1 (SUMO1 activating enzyme subunit 1): biochemical pActivity 4.74
- FFP: biochemical pActivity 4.6
- CYP2C19 (cytochrome P450 family 2 subfamily C member 19): biochemical pActivity 4.9
- UBA2 (ubiquitin like modifier activating enzyme 2): biochemical pActivity 4.74
- KDM4E (lysine demethylase 4E): biochemical pActivity 5.0
- TGR: biochemical pActivity 5.2
- ALDH1A1 (aldehyde dehydrogenase 1 family member A1): biochemical pActivity 4.4
- CYP1A2 (cytochrome P450 family 1 subfamily A member 2): biochemical pActivity 5.7
- AMPC: biochemical pActivity 5.35
- FBXO3 (F-box protein 3): biochemical pActivity 4.75
- RORC (RAR related orphan receptor C): biochemical pActivity 4.65
- POLB (DNA polymerase beta): biochemical pActivity 4.25
- MAPT (microtubule associated protein tau): biochemical pActivity 5.15

Compound: PD229120
